Disease: Schwartz-Jampel syndrome
Species: Homo sapiens
Database: GenCC gene-disease validity submissions
Identifier: MONDO:0009717

Genes (1):
- HSPG2 (heparan sulfate proteoglycan 2): supportive (autosomal recessive, Orphanet) PMID:19367640
